# potassium channel complex

Organism: Homo sapiens
Source: Harmonizome dataset GO Cellular Component Annotations 2025
Set type: cellular component
Association: gene-cellular component associations from curated gene annotations
Measurement: association by literature curation

An ion channel complex through which potassium ions pass. (Gene Ontology, GO_0034705)

Genes (91):
KCNIP2, KCNMB4, AKAP9, KCNJ4, KCNB1, KCNMB1, KCNG2, ABCC8, KCNMA1, KCNQ1, KCNIP1, KCNJ11, KCNN4, KCNJ8, KCNJ3, CNTNAP2, KCNA3, KCNAB3, LLGL1, KCNA5, KCNK4, KCNAB2, KCNA6, KCNB2, KCND2,
KCNA10, LRRC52, CTTN, KCNH2, KCND3, KCNIP3, KCNV2, KCNAB1, KCNV1, KCNA1, ABCC9, KCNA7, GRIK4, KCNJ5, KCNA2, KCNJ16, KCNJ2, KCNS3, DPP6, LRRC26, SNAP25, KCNE5, KCNQ4, KCNH5, LRRC55,
KCNQ2, STX1A, KCND1, KCNJ14, AMIGO1, ABCB8, LRRC38, GRIK1, KCNC3, CCDC51, HCN2, GRIK3, KCNE4, KCNE3, KCNQ3, KCNG4, KCNIP4, KCNF1, KCNC4, KCNG3, KCNMB3, KCNJ6, KCNH4, KCNC1, KCNA4,
MPP2, KCNS2, VAMP2, GRIK5, KCNQ5, SUMO1, KCNK1, KCNK6, KCNE1, KCNE2, KCNG1, KCNC2, KCNS1, DPP10, KCNH1, KCNN1

Link: http://amigo.geneontology.org/amigo/term/GO:0034705
